# GNB1

Organism: Homo sapiens
Source: miEAA, NPInter mature

microRNAs (104):
hsa-miR-101-3p, hsa-miR-1252-5p, hsa-miR-1278, hsa-miR-1283, hsa-miR-1291, hsa-miR-1305, hsa-miR-132-3p, hsa-miR-1323, hsa-miR-1324, hsa-miR-135b-3p, hsa-miR-139-3p, hsa-miR-141-3p, hsa-miR-142-3p, hsa-miR-144-3p, hsa-miR-146a-3p, hsa-miR-148a-3p, hsa-miR-148b-3p, hsa-miR-154-3p, hsa-miR-15b-3p, hsa-miR-181a-2-3p, hsa-miR-184, hsa-miR-186-3p, hsa-miR-187-3p, hsa-miR-1911-3p, hsa-miR-1915-3p,
hsa-miR-193a-3p, hsa-miR-193b-3p, hsa-miR-194-5p, hsa-miR-200a-3p, hsa-miR-200b-3p, hsa-miR-203a-3p, hsa-miR-2115-3p, hsa-miR-212-3p, hsa-miR-218-1-3p, hsa-miR-27b-3p, hsa-miR-302a-3p, hsa-miR-302b-3p, hsa-miR-302d-3p, hsa-miR-3136-5p, hsa-miR-3143, hsa-miR-3148, hsa-miR-3152-3p, hsa-miR-3154, hsa-miR-3156-5p, hsa-miR-3163, hsa-miR-3164, hsa-miR-3176, hsa-miR-3179, hsa-miR-32-3p, hsa-miR-3200-3p,
hsa-miR-3201, hsa-miR-324-3p, hsa-miR-330-3p, hsa-miR-331-3p, hsa-miR-335-3p, hsa-miR-345-5p, hsa-miR-373-3p, hsa-miR-409-3p, hsa-miR-411-3p, hsa-miR-4257, hsa-miR-4259, hsa-miR-4267, hsa-miR-4282, hsa-miR-4289, hsa-miR-431-3p, hsa-miR-4311, hsa-miR-4328, hsa-miR-466, hsa-miR-485-3p, hsa-miR-487a-3p, hsa-miR-488-3p, hsa-miR-489-3p, hsa-miR-490-3p, hsa-miR-493-3p, hsa-miR-494-3p,
hsa-miR-502-3p, hsa-miR-511-5p, hsa-miR-513b-5p, hsa-miR-516a-3p, hsa-miR-516b-3p, hsa-miR-543, hsa-miR-548g-3p, hsa-miR-548o-3p, hsa-miR-549a-3p, hsa-miR-555, hsa-miR-556-3p, hsa-miR-561-3p, hsa-miR-568, hsa-miR-570-3p, hsa-miR-579-3p, hsa-miR-582-3p, hsa-miR-589-3p, hsa-miR-607, hsa-miR-608, hsa-miR-616-3p, hsa-miR-630, hsa-miR-636, hsa-miR-654-3p, hsa-miR-655-3p, hsa-miR-770-5p,
hsa-miR-888-3p, hsa-miR-889-3p, hsa-miR-92a-2-5p, hsa-miR-944
